Organism: Homo sapiens
Source: ChEA3, Enrichr query co-occurrence library
Content: the 300 genes that most often appear with the factor in gene lists submitted for enrichment analysis

Co-occurring genes (297):
NCOA3, MDM4, EGR1, ZNF417, PXDN, NFAT5, ZNF493, LCOR, PRKCSH, ZNF814, POLR1G, SRCAP, CHD9, MACF1, HOOK2, CFLAR, DMTF1, TNRC6B, AURKB, CHD6, ZNF91, PDPK1, ZNF83, MAVS, HHAT,
WSB1, SRRM2, LPP, WNK1, ZNF552, NKTR, BPTF, ZNF776, SOX4, DDX17, FEM1C, LRIG1, CBX5, SMG1, PRRC2C, ZNF611, KMT2C, STK4, ZNF292, GNPDA1, SYNE2, HOOK3, MDM2, ZNF264, PHACTR4,
CHD2, THBS1, EFNA2, IGF1R, DDR2, ANKRD11, KMT2A, CTDSP2, AKAP9, ATRX, ZKSCAN1, ATF7IP, ZNF460, ATM, POLR1B, SON, RBM5, ZNF562, GLS2, PRNP, SPEN, BHLHE40, PGPEP1, ZFC3H1, CELSR1,
ZNF320, ZMYM2, RANBP2, EPRS1, FZD9, ZNF160, AHNAK, CCNT2, ASPM, SRSF11, OGT, TP53INP1, ZNF587B, PPP1R12B, PNISR, GOLGA3, MYSM1, SETD5, RNF213, ZNF397, ANKRD36, GOLGA8A, TET2, DDOST, RHOB,
VCAN, MTF2, VEGFA, ZNF652, NBPF15, ZNF655, CREBBP, UGGT1, DIDO1, CREBZF, VPS13C, XIAP, SPAG9, KLHL24, ZNF551, COLEC11, TRIM33, CDK6, MRPS7, NIPBL, EP300, UBXN7, STAT3, CASP8, SKIL,
ZNF8, TFDP2, LUC7L3, FOXN3, PIK3R1, ANKRD12, RESF1, ZNF117, NAV2, TCF7L2, ZNF224, MBNL1, TET3, UTRN, BRWD1, ZNF234, HOOK1, GTF2I, AHR, RREB1, ZNF431, PIKFYVE, PRDM2, LENG8, PDPR,
ZNF621, ABL2, FLNB, ARID1A, ZFHX3, KAT6B, PFKFB3, MCM2, BCLAF1, JMJD1C, NCOR1, PRR11, VPS13A, KHDC4, POGZ, TMPO, SCAF11, GOLGB1, MALAT1, UGCG, PCGF3, ERC1, IL6ST, MYC, BBX,
SOD2, ZNF107, ZNF419, PBX1, MGAM, PHC3, ABHD2, DDIT4, AGO2, NBPF1, ELK4, F11R, STX16, FNDC3B, MED13L, MKI67, ARID2, ZNF254, NBPF10, SERBP1, MKNK2, DICER1, SREK1, USP34, CTSB,
PTPN14, ASH1L, CHD7, AFF1, NLRP6, EGFR, HIF1A, BAZ2A, CBFA2T2, GON4L, AKAP13, HNRNPH1, KLF6, ATXN7, ZNF331, JARID2, CIRBP, BAZ2B, CHEK2, GNL3L, APOL6, MCM4, POLR2D, CEMIP2, ZNF791,
CDKN1A, RAB11FIP1, FNBP4, NR2C2, MLF2, PKN1, PSD3, LDLR, DCP2, ZNF557, PDE4DIP, PHIP, RBM25, PLEC, NOTCH2NLA, CENPF, PRRC2B, HIPK2, RNF169, SMAD3, ARID5B, TAOK1, ARID4A, FOS, ARID1B,
SP100, MELTF, KMT2E, SMAD5, SMCHD1, PMAIP1, ZNF28, BMPR2, ZC3H11A, HNRNPU, N4BP2L2, MXD1, FOXO3, TOP2A, CSAD, ZNF586, NREP, NCOR2, JAG1, ZC3HAV1, NUFIP2, SP1, SMIM29, CUX1, VHL,
ITPRIPL2, NF1, DOCK5, MPHOSPH8, DUSP12, ZNF626, ITM2C, ATP2B4, INSL6, TGFBR3, CCND1, DPYSL2, SLFN5, ARID4B, EIF2AK2, ZNF708, RBM39, SP3, MPRIP, BRD2, ABLIM1, ZNF780B

Transcription factor: ZNF587 (zinc finger protein 587)
